Compounds and their targets, Probes & Drugs
Organism: Homo sapiens

NK7-902: NEK7 (binding agent; biochemical pActivity 6.62)
ofirnoflast: NEK7 (inhibitor; biochemical pActivity 6.67; cellular pActivity 6.65)
GW861893X: NEK9 (inhibitor; biochemical pActivity 6.23); PLK1 (cellular pActivity 6.3)
compound 13c [PMID: 30457869]: NEU2 (inhibitor; biochemical pActivity 5.52)
compound 22 [PMID: 30457869]: NEU2 (inhibitor; biochemical pActivity 5.78); NEU4 (biochemical pActivity 4.33); NEU1 (inhibitor; biochemical pActivity 4.85; cellular pActivity 4.85)
PD195109: NEU2 (inhibitor; covalent)
PD120320: NFATC1 (cellular pActivity 5.35)
Omaveloxolone: NFE2L2 (activator; drug target); KEAP1 (inhibitor)
PD174459: NFE2L2 (biochemical pActivity 5.54)
Dimethoxycurcumin: NFE2L2 (cellular pActivity 4.78)
Go-Y015: NFE2L2 (cellular pActivity 4.99)
Nrf2 activator-2: NFE2L2 (cellular pActivity 5.54)
AEM1: NFE2L2 (cellular pActivity 6.19)
Nrf2 activator-12: NFE2L2 (cellular pActivity 7.08)
Brusatol: NFE2L2 (cellular pActivity 7.54)
OT-551: NFE2L2 (inhibitor)
HYDROXYAMINE: NFKB1 (biochemical pActivity 4.8); TP53 (biochemical pActivity 5.3); CHRM1 (biochemical pActivity 7.55)
N-Bromoacetamide: NFKB1 (biochemical pActivity 4.85); CHRM1 (biochemical pActivity 4.5)
cyclovalone: NFKB1 (biochemical pActivity 5.37); JUN (biochemical pActivity 5.14)
PD132988: NFKB1 (biochemical pActivity 6.6); CYP3A4 (biochemical pActivity 4.95)
GIBBERELLIC ACID: NFKB1 (biochemical pActivity 6.67); AMPC (biochemical pActivity 6.15); RELA (biochemical pActivity 4.89)
SC75741: NFKB1 (biochemical pActivity 6.7); NFKB2 (biochemical pActivity 6.7); RELA (biochemical pActivity 6.7)
PEMPIDINE: NFKB1 (biochemical pActivity 7.55); TSHR (biochemical pActivity 5.2)
GONIOTHALAMIN: NFKB1 (cellular pActivity 5.16); NFKB2 (cellular pActivity 5.16); RELA (cellular pActivity 5.16)
ARTOBILOXANTHONE: NFKB1 (cellular pActivity 5.64); RELA (cellular pActivity 5.43)
LANTADENE A: NFKB1 (cellular pActivity 5.97); NFKB2 (cellular pActivity 5.97); RELA (cellular pActivity 5.97)
ALTERSOLANOL A: NFKB1 (cellular pActivity 6.1); NFKB2 (cellular pActivity 6.1); RELA (cellular pActivity 6.1)
WITHANOLIDE D: NFKB1 (cellular pActivity 7.44); NFKB2 (cellular pActivity 7.44); RELA (cellular pActivity 7.44)
PD183426: NFKBIA (cellular pActivity 5.15); RELA (cellular pActivity 5.77); SLC40A1 (cellular pActivity 5.81)
PD183419: NFKBIA (cellular pActivity 5.46); RELA (cellular pActivity 5.96); SLC40A1 (cellular pActivity 6.11)
PD182539: NFKBIA (cellular pActivity 5.57); RELA (cellular pActivity 5.89)
Methionine sulfoximine: NFO (biochemical pActivity 4.7); PMP22 (biochemical pActivity 4.77)
MDL-26,630 TRIHYDROCHLORIDE: NFO (biochemical pActivity 4.9)
NCS-382: NFO (biochemical pActivity 4.9); BLM (biochemical pActivity 4.25)
PMBA: NFO (biochemical pActivity 5.05); GLRA2 (antagonist); GLRA1 (antagonist)
SN-23862: NFSA (biochemical pActivity 4.82)
PD170508: NGFG (cellular pActivity 4.1); KLK5 (covalent)
PD170512: NGFG (cellular pActivity 5.0); KLK5 (covalent; biochemical pActivity 7.1; cellular pActivity 7.1)
PD170494: NGFG (cellular pActivity 5.1); KLK5 (covalent)
PD170514: NGFG (cellular pActivity 5.3); KLK5 (covalent; biochemical pActivity 6.8; cellular pActivity 6.8)
